Gene list: Pulmonary alveolar microlithiasis ORPHA:60025
Species: Homo sapiens
Database: Enrichr library Orphanet Augmented 2021
Set type: genes associated with a disease
Resource: http://www.orphadata.org/

Genes (101):
- DNAH12 (dynein axonemal heavy chain 12)
- ADGRF1 (adhesion G protein-coupled receptor F1)
- CAPN13 (calpain 13)
- AMY1C (amylase alpha 1C)
- MROH9 (maestro heat like repeat family member 9)
- SLC5A8 (solute carrier family 5 member 8)
- CYP2B7P (cytochrome P450 family 2 subfamily B member 7, pseudogene)
- GRHL2 (grainyhead like transcription factor 2)
- SCNN1A (sodium channel epithelial 1 subunit alpha)
- CYP4B1 (cytochrome P450 family 4 subfamily B member 1)
- MUC15 (mucin 15, cell surface associated)
- MAB21L4 (mab-21 like 4)
- APOBEC4 (apolipoprotein B mRNA editing enzyme catalytic polypeptide like 4)
- ARHGEF38 (Rho guanine nucleotide exchange factor 38)
- PLEKHS1 (pleckstrin homology domain containing S1)
- DNAH2 (dynein axonemal heavy chain 2)
- GRAMD2A (GRAM domain containing 2A)
- SNTN (sentan, cilia apical structure protein)
- KLK11 (kallikrein related peptidase 11)
- CIMIP1 (ciliary microtubule inner protein 1)
- DNAH11 (dynein axonemal heavy chain 11)
- ABO (ABO, alpha 1-3-N-acetylgalactosaminyltransferase and alpha 1-3-galactosyltransferase)
- PROM1 (prominin 1)
- FUT2 (fucosyltransferase 2 (H blood group))
- SCNN1G (sodium channel epithelial 1 subunit gamma)
- MUC16 (mucin 16, cell surface associated)
- TMPRSS2 (transmembrane serine protease 2)
- DUOX1 (dual oxidase 1)
- FAM3B (FAM3 metabolism regulating signaling molecule B)
- EXPH5 (exophilin 5)
- ARMC3 (armadillo repeat containing 3)
- TEKT1 (tektin 1)
- MUC4 (mucin 4, cell surface associated)
- STOML3 (stomatin like 3)
- DNAH7 (dynein axonemal heavy chain 7)
- SLC34A2 (solute carrier family 34 member 2)
- AGR3 (anterior gradient 3, protein disulphide isomerase family member)
- C1orf87 (chromosome 1 open reading frame 87)
- ELF3 (E74 like ETS transcription factor 3)
- AQP5 (aquaporin 5)
- SCGB2A1 (secretoglobin family 2A member 1)
- PRSS8 (serine protease 8)
- BPIFA1 (BPI fold containing family A member 1)
- LDLRAD1 (low density lipoprotein receptor class A domain containing 1)
- HYDIN (HYDIN axonemal central pair apparatus protein)
- DYDC2 (DPY30 domain containing 2)
- MAP3K19 (mitogen-activated protein kinase kinase kinase 19)
- NWD1 (NACHT and WD repeat domain containing 1)
- WFDC6 (WAP four-disulfide core domain 6)
- MUC20 (mucin 20, cell surface associated)
- GABRP (gamma-aminobutyric acid type A receptor subunit pi)
- SPATA6L (spermatogenesis associated 6 like)
- RP1 (RP1 axonemal microtubule associated)
- NCMAP (non-compact myelin associated protein)
- CFAP65 (cilia and flagella associated protein 65)
- CFTR (CF transmembrane conductance regulator)
- MACC1 (MET transcriptional regulator MACC1)
- CFAP221 (cilia and flagella associated protein 221)
- CDH1 (cadherin 1)
- CHST9 (carbohydrate sulfotransferase 9)
- FUT3 (fucosyltransferase 3 (Lewis blood group))
- DCDC1 (doublecortin domain containing 1)
- CXCL17 (C-X-C motif chemokine ligand 17)
- TMPRSS4 (transmembrane serine protease 4)
- VWA3B (von Willebrand factor A domain containing 3B)
- WFDC2 (WAP four-disulfide core domain 2)
- EPB41L4A (erythrocyte membrane protein band 4.1 like 4A)
- FRK (fyn related Src family tyrosine kinase)
- SLC6A14 (solute carrier family 6 member 14)
- ILDR1 (immunoglobulin like domain containing receptor 1)
- FMO6P (flavin containing dimethylaniline monoxygenase 6, pseudogene)
- EFCAB6 (EF-hand calcium binding domain 6)
- SPAG17 (sperm associated antigen 17)
- ABCA13 (ATP binding cassette subfamily A member 13)
- DNAH9 (dynein axonemal heavy chain 9)
- SCGB3A1 (secretoglobin family 3A member 1)
- SCGB1A1 (secretoglobin family 1A member 1)
- TMC4 (transmembrane channel like 4)
- FYB2 (FYN binding protein 2)
- SACK1F (scaffolding CK1 anchoring protein F)
- CP (ceruloplasmin)
- CCDC30 (coiled-coil domain containing 30)
- ERN2 (endoplasmic reticulum to nucleus signaling 2)
- SLC44A4 (solute carrier family 44 member 4)
- GGT6 (gamma-glutamyltransferase 6)
- TEKT2 (tektin 2)
- DNAI4 (dynein axonemal intermediate chain 4)
- CCDC60 (coiled-coil domain containing 60)
- CFAP100 (cilia and flagella associated protein 100)
- SLC5A1 (solute carrier family 5 member 1)
- VTCN1 (V-set domain containing T cell activation inhibitor 1)
- EFHC1 (EF-hand domain containing 1)
- BPIFB1 (BPI fold containing family B member 1)
- DNAH3 (dynein axonemal heavy chain 3)
- ANKUB1 (ankyrin repeat and ubiquitin domain containing 1)
- FAM216B (family with sequence similarity 216 member B)
- CFAP69 (cilia and flagella associated protein 69)
- MS4A8 (membrane spanning 4-domains A8)
- UPK1B (uroplakin 1B)
- PIGR (polymeric immunoglobulin receptor)
- CIBAR2 (CBY1 interacting BAR domain containing 2)
